nuclear mRNA surveillance of spliceosomal pre-mRNA splicing
Drosophila melanogaster, Gene Ontology annotations

The set of processes involved in identifying and degrading incorrectly spliced pre-mRNAs within the nucleus.

Identifier: GO:0071030
Synonyms: nuclear mRNA quality control of incorrectly spliced pre-mRNA; nuclear RNA catabolic process of incorrectly spliced pre-mRNA
Parent terms: is a nuclear mRNA surveillance
Aspect: biological process
Evidence codes: IBA biological aspect of ancestor

Genes annotated directly (1):
- mago (mago nashi): involved in, IBA
